# Pnma2

Organism: Mus musculus
Source: miEAA, miRTarBase mature

microRNAs (7):
mmu-miR-340-5p, mmu-miR-223-3p, mmu-miR-9-5p, mmu-miR-329-3p, mmu-miR-300-3p, mmu-miR-34b-5p, mmu-miR-362-3p
